tamsulosin
Homo sapiens, DrugCentral

Targets (9):
- ADRA1A (adrenoceptor alpha 1A): pKi 10.54; gpcr
- ADRA1B (adrenoceptor alpha 1B): pKi 9.21; gpcr
- ADRA1D (adrenoceptor alpha 1D): pKi 10.24; gpcr
- ADRA2A (adrenoceptor alpha 2A): pKi 7.87; gpcr
- ADRA2C (adrenoceptor alpha 2C): pKi 8.1; gpcr
- DRD2 (dopamine receptor D2): pKi 7.89; gpcr
- DRD3 (dopamine receptor D3): pKi 9.55; gpcr
- HTR1A (5-hydroxytryptamine receptor 1A): pKi 9.1; gpcr
- HTR7 (5-hydroxytryptamine receptor 7): pKi 7.08; gpcr
